Organism: Mus musculus
Source: Enrichr library MGI Mammalian Phenotype Level 4 2024
Set type: genes associated with a phenotype
Resource: http://www.informatics.jax.org/

Genes (51):
- Adam9 (ADAM metallopeptidase domain 9)
- Aifm1 (apoptosis-inducing factor, mitochondrion-associated 1)
- Alms1 (ALMS1, centrosome and basal body associated)
- Ap1g1 (adaptor protein complex AP-1, gamma 1 subunit)
- Atf6 (activating transcription factor 6)
- Bbs2 (Bardet-Biedl syndrome 2)
- Bbs4 (Bardet-Biedl syndrome 4)
- Bsg (basigin)
- C1qtnf5 (C1q and tumor necrosis factor related protein 5)
- C3ar1 (complement component 3a receptor 1)
- CCL13
- Ccr2 (C-C motif chemokine receptor 2)
- Cd46 (CD46 antigen, complement regulatory protein)
- Cdhr1 (cadherin-related family member 1)
- Cerkl (ceramide kinase-like)
- Clcn2 (chloride channel, voltage-sensitive 2)
- Clcn3 (chloride channel, voltage-sensitive 3)
- Cln6 (ceroid-lipofuscinosis, neuronal 6)
- Cln8 (CLN8 transmembrane ER and ERGIC protein)
- Cyp4v3 (cytochrome P450, family 4, subfamily v, polypeptide 3)
- Rho (rhodopsin)
- Fam161a (family with sequence similarity 161, member A)
- Fscn2 (fascin actin-bundling protein 2)
- Gnat1 (G protein subunit alpha transducin 1)
- Idh3a (isocitrate dehydrogenase 3 (NAD+) alpha)
- Lrp5 (low density lipoprotein receptor-related protein 5)
- Lztfl1 (leucine zipper transcription factor-like 1)
- Mitf (melanogenesis associated transcription factor)
- Mkks (McKusick-Kaufman syndrome)
- Nmnat1 (nicotinamide nucleotide adenylyltransferase 1)
- Nr2e1 (nuclear receptor subfamily 2, group E, member 1)
- Pank2 (pantothenate kinase 2)
- Pde6b (phosphodiesterase 6B, cGMP, rod receptor, beta polypeptide)
- Pin1 (peptidyl-prolyl cis/trans isomerase, NIMA-interacting 1)
- Prph2 (peripherin 2)
- Rab28 (RAB28, member RAS oncogene family)
- Rorb (RAR-related orphan receptor beta)
- Rp1 (retinitis pigmentosa 1 (human))
- Rpe65 (retinal pigment epithelium 65)
- Rpgrip1 (retinitis pigmentosa GTPase regulator interacting protein 1)
- Sirt6 (sirtuin 6)
- Slc24a1 (solute carrier family 24 (sodium/potassium/calcium exchanger), member 1)
- Slc6a6 (solute carrier family 6 (neurotransmitter transporter, taurine), member 6)
- Rp2 (retinitis pigmentosa 2 homolog)
- THUMPD3-AS1
- Tmem218 (transmembrane protein 218)
- Ttpa (tocopherol (alpha) transfer protein)
- Tub (TUB bipartite transcription factor)
- Tulp1 (TUB like protein 1)
- Uchl3 (ubiquitin carboxyl-terminal esterase L3 (ubiquitin thiolesterase))
- Unc119 (unc-119 lipid binding chaperone)

Set: Increased Susceptibility To Age-Related Retinal Degeneration MP:0031606
